# KAT7 (lysine acetyltransferase 7)

Organism: Homo sapiens
Source: ChEA3 tissue library, fibroblast
Content: genes co-expressed with the factor in samples of this tissue

Co-expressed genes (300):
TCEANC2, SCYL3, PPM1K, SLC35E3, DNAJC2, BAZ1B, MIXL1, AC006509.7, CSF2RA, RBFOX3, RP11-438E8.2, RP11-38O23.4, SLC25A45, CCDC91, AC091304.1, CTD-2031P19.4, RPL41P5, PRPF38AP2, TNFSF13B, RGPD3, ZNF726, EYA1, ZNF273, RP1-152L7.8, ANKS1B,
PLPP2, HIF3A, CTD-2521M24.4, METTL2A, PRRG3, DIS3L2, VDAC1P8, HMGB1P10, NEUROD2, GJD2, KIAA2012, IBA57, SLC4A1, RASGRP3, RPS20P1, ZNF26, ANKS4B, TP53AIP1, RP3-370M22.8, ASRGL1, HAUS8, AC000367.1, RP11-570L14.1, ZNF493, ZNF969P,
RP11-419L20.2, MED19, AC005517.3, TTL, NEDD9, ZNF556, ATP5MGP2, STAG3L5P, RP3-347M6.2, IGHVII-44-3, PNLIPRP1, GUSBP3, FAXDC2, BRI3BP, RBM22P2, RP11-34P1.2, ZNF506, PDZD7, NSUN6, XRCC2, PCDH9, TIPE1, FANCD2, LRMDA, CFAP251,
IFRD2, DNASE1, FEM1A, NSRP1, OR6K1P, HEPACAM, AL049794.1, PNN, ERN2, NKAP, DNMT3A, ARHGEF26, ANAPC11, SPATA4, RPS6KA5, AC068657.2, PTPN2, RCSD1, ZNF383, FAM133DP, NPM1P40, SPG7, LSMEM2, AC136289.1, RP13-198D9.4,
AC243587.1, HMGN2P5, RBM25, HNRNPA1P54, ANK3, AC073657.1, TTC17, RSL24D1P8, CKAP2, HRG, CLSPN, SH2D3A, BTBD7P1, CACNA1D, SRRM1, SCLY, RP5-1174J21.1, SYT12, RPL21P122, KIF6, RP1-96H9.5, UBE2D3P1, SGO1, RIMS2, UQCRHL,
NBPF9, CNOT4, AC005086.2, MPV17L, CA5A, IDO2, METTL2B, RP11-310H4.6, ZNF320, TMEM266, COMMD4, MROH7-TTC4, HARS1, RP11-144L1.8, SLC19A3, ZNG1C, C5AR1, RP11-820K3.2, MACC1, VDAC1P5, DAAM1, TRPM8, FGF12, SLC43A2, DUOX1,
MPPED2, RP5-859M6.1, GPLD1, AC092933.4, PLD6, RSRC1, DPPA4, BNIP3P28, SCTR, SSTR2, SLC37A2, FER1L4, FGD2, RP11-217O12.1, LIPH, CH17-60O17.11, IGHVII-44-2D, MAP4K1, PRPF38B, RP11-312J18.5, AKAP10, LRRC37A7P, TFDP2, RP11-124L9.1, HINFP,
RPH3A, RPL38, AL592183.1, CEP112, ZC3HAV1, ZBTB3, CTB-63M22.1, LPAR4, MEIOC, RP11-649E7.8, LTBR, MRPL21, PLCXD1, SHOX, DRC12, CCDC150, SLC25A33, DDX27, PRRT2, C9orf78, CEP152, RPL29P25, CHMP4BP1, MAPDA, EIF4A1P5,
RAB12, ZNF891, SIX3, NPIPB4, ZNF333, ODCP, DHODH, RBM34, HNRNPA1L3, MRS2, ZNF397, RRP15, PGM5P2, GLB1L3, FAM124A, AFG3L1P, ZNF483, HNRNPA3P6, TBXA2R, CLMN, STAG2, PGP, A1BG, PPIAP20, MS4A2,
BMPR1B, XRCC6P4, ATCAY, GDPGP1, AQP6, CYP2B6, CCT5P1, IKZF3, RP11-32B5.1, FILIP1, HMGB1P12, CNR2, BCAS4, ZNF527, PIAS2, ZNF738, ZBTB25, CAP1P2, DIS3L, ARHGAP44, MIX23, PHB1P7, NSRP1P1, KIAA1210, MTND2P12,
GGA1, ING5, ZNF519, CFL1P3, KIN, RAB11FIP1, OR1AB1P, SLITRK5, KCNJ15, NCAPH2, HLA-DQA1, SNF8, RP11-503N18.5, GTF2H2, TMEM105, RPL19P20, HNRNPA3P14, CACNG8, TRIM36, ZNF788P, PPARA, LRRFIP1, IRF5, HJURP, U2SURP,
TMEM192, ARID3A, ZNF268, RP11-671E7.1, AP005901.1, SPRYD4, ZNF713, BICDL1, TSLIG3C, ZFP91-CNTF, TPH1, RP11-334A14.2, RP11-159H22.1, ZNF8, GPM6A, RP4-569D19.5, HSP90AA2P, MAST1, TNRC6B, RP11-307A17.2, TSPAN14, ICAM4, THRAP3P1, TRIM72, DPP6
